PCDHGA5 (Homo sapiens): relations recorded in curated interaction databases

PCDHGA5 interacts with ABCB9 (IntAct/BioGRID) [PMID 28514442]; ACVR2B (IntAct/BioGRID) [PMID 28514442, 33961781]; ADCY3 (IntAct/BioGRID) [PMID 28514442, 33961781]; AREL1 (IntAct/BioGRID) [PMID 28514442, 33961781]; ATP2A3 (IntAct/BioGRID) [PMID 28514442]; BTN2A2 (IntAct/BioGRID) [PMID 28514442, 33961781]; CBX6 (IntAct/BioGRID) [PMID 28514442, 33961781]; CDC6 (IntAct/BioGRID) [PMID 28514442]; CNTNAP3 (IntAct/BioGRID) [PMID 28514442, 33961781]; CYB5R1 (IntAct/BioGRID) [PMID 28514442, 33961781]; DAG1 (IntAct/BioGRID) [PMID 28514442, 33961781]; DAGLB (IntAct/BioGRID) [PMID 28514442, 33961781]; DHRS7 (IntAct/BioGRID) [PMID 28514442, 33961781]; ENTREP3 (IntAct/BioGRID) [PMID 28514442, 33961781]; EPHB4 (IntAct/BioGRID) [PMID 28514442, 33961781]; EPHX1 (IntAct/BioGRID) [PMID 28514442, 33961781]; FNDC3A (IntAct/BioGRID) [PMID 28514442, 33961781]; GDF11 (IntAct/BioGRID) [PMID 28514442, 33961781]; GINM1 (IntAct/BioGRID) [PMID 28514442, 33961781]; ITFG1 (BioGRID) [PMID 33961781]; ITGA6 (IntAct/BioGRID) [PMID 28514442, 33961781]; ITGA7 (IntAct/BioGRID) [PMID 28514442, 33961781]; KLHL13 (BioGRID) [PMID 33961781]; KLHL20 (IntAct/BioGRID) [PMID 28514442, 33961781]; KLHL9 (BioGRID) [PMID 33961781].
PCDHGA5 interacts with LRIF1 (IntAct/BioGRID) [PMID 28514442]; LTBP1 (IntAct/BioGRID) [PMID 28514442, 33961781]; MAP2K7 (IntAct/BioGRID) [PMID 28514442]; MAP7 (IntAct/BioGRID) [PMID 28514442]; MBLAC2 (IntAct/BioGRID) [PMID 28514442, 33961781]; MELK (IntAct/BioGRID) [PMID 28514442, 33961781]; MLYCD (IntAct/BioGRID) [PMID 28514442, 33961781]; MT2A (BioGRID) [PMID 33961781]; MTARC1 (IntAct/BioGRID) [PMID 28514442, 33961781]; NXPE3 (IntAct/BioGRID) [PMID 28514442]; OSBP (IntAct/BioGRID) [PMID 28514442, 33961781]; PCDHB3 (BioGRID) [PMID 33961781]; PCDHGA4 (BioGRID) [PMID 33961781]; PCDHGA6 (BioGRID) [PMID 33961781]; PCDHGA7 (IntAct/BioGRID) [PMID 28514442, 33961781]; PCDHGA8 (IntAct/BioGRID) [PMID 28514442, 33961781]; PCDHGA9 (IntAct/BioGRID) [PMID 28514442, 33961781]; PDZD8 (IntAct/BioGRID) [PMID 28514442, 33961781]; PLEKHG6 (IntAct/BioGRID) [PMID 28514442, 33961781]; RDH13 (IntAct/BioGRID) [PMID 28514442, 33961781]; RETSAT (IntAct/BioGRID) [PMID 28514442, 33961781]; RND1 (BioGRID) [PMID 31871319]; RPL23 (IntAct/BioGRID) [PMID 28514442, 33961781]; RYK (BioGRID) [PMID 33961781]; SEMA6A (IntAct/BioGRID) [PMID 28514442, 33961781].
PCDHGA5 interacts with SMPD2 (IntAct/BioGRID) [PMID 28514442, 33961781]; SNX14 (IntAct/BioGRID) [PMID 28514442, 33961781]; SQLE (IntAct/BioGRID) [PMID 28514442]; SRC (BioGRID) [PMID 33961781]; TMEM132A (IntAct/BioGRID) [PMID 28514442, 33961781]; TMEM199 (IntAct/BioGRID) [PMID 28514442]; TMEM39A (IntAct/BioGRID) [PMID 28514442, 33961781]; TYW1 (IntAct/BioGRID) [PMID 28514442]; ZDHHC9 (IntAct/BioGRID) [PMID 28514442, 33961781]; ZNF518A (IntAct/BioGRID) [PMID 28514442, 33961781]; ZNHIT6 (IntAct/BioGRID) [PMID 28514442].